Organism: Bos taurus
Source: Gene Ontology annotations
Aspect: biological process
Evidence codes: IBA biological aspect of ancestor; IEA electronic annotation; IMP mutant phenotype; ISS sequence or structural similarity

Genes annotated directly (7):
- CREB3 (cAMP responsive element binding protein 3): involved in, ISS
- CXCL8 (C-X-C motif chemokine ligand 8): involved in, IMP PMID:11768129; ISS; IEA
- IL16 (interleukin 16): involved in, IEA
- PGF (placental growth factor): involved in, IBA
- SCG2 (secretogranin II): involved in, ISS; IEA
- VEGFA (vascular endothelial growth factor A): involved in, IBA
- VEGFB (vascular endothelial growth factor B): involved in, IBA

Shown not to apply (1):
- CREB3 : involved in, ISS

GO term: induction of positive chemotaxis
Any process that initiates the directed movement of a motile cell or organism towards a higher concentration in a concentration gradient of a specific chemical.
Identifier: GO:0050930
Parent terms: is a positive regulation of positive chemotaxis
